Organism: Mus musculus
Source: MSigDB 2026.2.Mm, GO cellular component

Members (825):
1700009N14Rik 1700013H16Rik 4930402K13Rik A1cf Actb Actbl2 Acte1 Actg1 Actl6a Actl6b Actr5 Actr6 Actr8 Aff1 Aff4 Ahctf1 Akap8 Akap8l Akirin1 Akirin2 Aldoa Alkbh1 Alkbh7 Anapc7 Ankrd11
Ankrd17 Ankrd2 Ankrd31 Anp32a Anp32e Aptx Ar Arid1a Arid1b Arid2 Arid4a Arid4b Ark2n Armc5 Arrb1 Arx Asb7 Ascl5 Asf1a Asf1b Ash2l Atf2 Atp1b4 Atrx Atxn7
Atxn7l3 Aurkb Bacc1 Banf1 Basp1 Baz1a Baz1b Baz2a Baz2b Bcas3 Bcl11a Bcl11b Bcl7a Bcl7b Bcl7c Bend2 Bend3 Bicra Bicral Bmi1 Bnc2 Bptf Brd1 Brd2 Brd3
Brd4 Brd7 Brd8 Brd8dc Brd9 Brdt Brms1 Brms1l Brpf1 Brpf3 Bud31 Calcoco1 Calm1 Calm2 Calm3 Camta2 Capn2 Casz1 Cbx1 Cbx2 Cbx3 Cbx5 Cbx6 Cbx7 Cbx8
Ccar2 Ccnd2 Cdca5 Cdk2ap1 Cdk2ap2 Cdk4 Cdkn2a Cdkn2b Cebpb Cecr2 Cenpa Cenpb Cenpc1 Cenps Cenpx Cfdp1 Chaf1a Chaf1b Chd1 Chd2 Chd3 Chd4 Chd5 Chd6 Chd7
Chd8 Chek1 Chmp2a Chmp7 Chrac1 Cited2 Clock Cops5 Cops9 Cpsf6 Creb1 Creb3l1 Creb3l2 Crebbp Crx Csnk2a1 Csnk2a2 Csnk2b Ctnnb1 Ctps1 Ctr9 Daxx Ddx11 Ddx21 Ddx23
Ddx6 Dek Dffa Dffb Dhx9 Dlx5 Dmap1 Dnmt1 Dnmt3a Dnmt3b Dnmt3l Dntt Dpf1 Dpf2 Dpf3 Dppa3 Dr1 Dscc1 Dvl3 E2f1 E2f4 Ebf4 Eed Egr1 Ehmt1
Ehmt2 Ell Eme1 Enc1 Eny2 Eomes Ep300 Ep400 Epc1 Epc2 Ercc6 Esco1 Esco2 Esr1 Esr2 Esrra Esrrb Esrrg Etv3 Exosc10 Exosc3 Exosc4 Exosc5 Ezh1 Ezh2
Faap100 Faap20 Faap24 Fam111a Fam120a Fam47e Fanca Fancb Fancc Fance Fancf Fancg Fancl Fancm Fank1 Fbh1 Fer Fignl1 Fiz1 Flywch1 Foxc1 Foxd3 Foxh1 Foxo1 G2e3
Gabpa Gata3 Gata4 Gata5 Gatad2a Gatad2b Glyr1 Gm20379 Gm7324 Gon4l H1f0 H1f1 H1f10 H1f2 H1f3 H1f4 H1f5 H1f6 H1f7 H1f8 H1f9 H2ab1 H2ab2 H2ab3 H2ac1
H2ac10 H2ac11 H2ac12 H2ac13 H2ac15 H2ac20 H2ac21 H2ac22 H2ac23 H2ac24 H2ac25 H2ac4 H2ac6 H2ac7 H2ac8 H2aj H2al1a H2al1b H2al1e H2al1j H2al1k H2al1m H2al1n H2al1o H2al2a
H2ap H2ax H2az1 H2az2 H2bc1 H2bc12 H2bc14 H2bc18 H2bc21 H2bc22 H2bc26 H2bc27 H2bc3 H2bc9 H2bl1 H2bw2 H3c1 H3c13 H3f3c H3f4 H4c1 Hand2 Hat1 Hcfc1 Hdac1
Hdac2 Hdac3 Hdac4 Hdac5 Hells Hes1 Hic1 Hif1a Hif3a Hira Hlcs Hltf Hmga1 Hmga2 Hmgb2 Hmgn1 Hmgn2 Hmgn3 Hmgn5 Hmgxb4 Hnf1a Hnf4a Hnrnpa2b1 Hnrnpab Hnrnpd
Hnrnpdl Hnrnpk Hnrnpl Hp1bp3 Hpf1 Hr Hsf1 Hsf4 Htra2 Ice1 Ice2 Id2 Igfbp3 Ikzf1 Ilk Incenp Ing1 Ing2 Ing3 Ing4 Ing5 Ino80 Ino80b Ino80c Ino80d
Ino80e Ints6 Ints8 Ipo4 Irf1 Irf2 Irf3 Irf4 Irf7 Isl1 Ist1 Jade1 Jade2 Jade3 Jak2 Jarid2 Jmjd1c Jun Kansl1 Kansl1l Kansl2 Kansl3 Kat14 Kat2a Kat2b
Kat5 Kat6a Kat6b Kat7 Kat8 Kdm1a Kdm1b Kdm2a Kdm3a Kdm3b Kdm4a Kdm4b Kdm4c Kdm4d Kdm5a Kdm5b Kdm5c Kdm5d Kif22 Klf1 Klf2 Klf4 Klhdc3 Kmt2e Kmt5a
Kmt5c L3mbtl1 Ldb1 Lef1 Lemd2 Lhx3 Loxl2 Lrwd1 Luzp1 Macroh2a1 Macroh2a2 Mad2l2 Mael Maged1 Map3k7 Mau2 Max Mbd1 Mbd2 Mbd3 Mbd4 Mbip Mbtd1 Mcm2 Mcrs1
Meaf6 Mecp2 Med1 Mef2a Men1 Mga Mis18a Mixl1 Mlxipl Mms22l Mnx1 Morc2a Morc2b Morc3 Morf4l1 Morf4l2 Mphosph8 Mre11a Mrgbp Msh6 Msl1 Msl2 Msl3 Msl3l2 Mta1
Mta2 Mta3 Mtbp Muc1 Mxd1 Mybbp1a Myc Myo1c Myocd Myod1 Nacc2 Nanog Nap1l1 Nap1l2 Nap1l3 Nap1l4 Nasp Ncapd3 Ncoa1 Ncoa3 Ncor1 Ncor2 Nedd4 Nelfe Nfatc1
Nfatc2 Nfe2l2 Nfkb1 Nfrkb Nhlh2 Nipbl Nmnat1 Noc2l Nop53 Npm2 Nr0b2 Nr1d1 Nr1h3 Nr1h4 Nr3c1 Nr3c2 Nr4a1 Nr4a2 Nr6a1 Nrip1 Nsd1 Nsd2 Nsd3 Nsmf Nucks1
Nufip1 Obi1 Ogt Oip5 Orc2 Orc3 Orc5 Padi2 Parg Park7 Parp1 Parpbp Pawr Pax6 Pbrm1 Pbxip1 Pcgf2 Pcna Pds5a Pds5b Pdx1 Pelp1 Pgr Phc1 Phc2
Phf10 Phf12 Phf14 Phf20 Phf20l1 Phox2a Phox2b Pias1 Pias2 Pias3 Pias4 Pink1 Pitx3 Plcb1 Plk1 Plk2 Plk3 Pogz Pola1 Pole3 Pole4 Polr1a Polr2a Pou1f1 Pou4f1
Pou4f2 Pou5f1 Ppard Ppargc1a Pphln1 Ppp1r10 Ppp2ca Ppp2r1a Ppp4c Ppp4r2 Ppp4r3b Pramel13 Prdm10 Prdm16 Prdm9 Prdx1 Prkaa1 Prkdc Prm1 Prmt5 Prr3 Psip1 Rad17 Rad18 Rad21
Rad50 Rad51 Rad51ap1 Rad54l2 Ran Rara Rarg Rasl2-9 Rb1 Rbbp4 Rbbp7 Rbl1 Rbl2 Rbmx Rbmxl1 Rcc1 Rcor2 Rela Relb Rest Rfx3 Rhno1 Rhox5 Rif1 Ring1
Rnf2 Rnf20 Rnf40 Rpa2 Rrp1b Rrp8 Rsf1 Runx1 Runx2 Runx3 Ruvbl1 Ruvbl2 Rxra Sall1 Sall4 Sap130 Sap30 Sap30l Satb1 Satb2 Scml2 Sdr16c5 Set Setd1a Setd3
Setd5 Setdb1 Sf3b1 Sf3b3 Sf3b5 Sfpq Sfr1 Sgf29 Shld1 Shld2 Shld3 Shprh Sin3a Sin3b Sinhcaf Sirt1 Sirt2 Sirt6 Sirt7 Skic3 Skic8 Slf1 Slf2 Slx4 Smad1
Smad2 Smad3 Smad4 Smarca1 Smarca2 Smarca4 Smarca5 Smarcad1 Smarcb1 Smarcc1 Smarcc2 Smarcd1 Smarcd2 Smarcd3 Smarce1 Smc2 Smc3 Smcr8 Snai1 Snai2 Snw1 Sox10 Sox18 Sox2 Sp1
Sphk2 Spi1 Spin1 Spin4 Sprtn Srcap Srf Srpk1 Srpk2 Srsf1 Srsf2 Ss18 Ss18l1 Ssrp1 Stag1 Stag2 Stag3 Stat1 Stat3 Stat6 Suds3 Sumo1 Supt16 Supt20 Supt3
Supt7l Suv39h1 Suv39h2 Suz12 Swi5 T Tada1 Tada2a Tada2b Tada3 Taf1 Taf10 Taf12 Taf2 Taf4 Taf5 Taf5l Taf6 Taf6l Taf7 Taf9 Taf9b Tal1 Tardbp Tasor
Tasor2 Tbp Tbr1 Tbx1 Tbx10 Tbx15 Tbx18 Tbx19 Tbx2 Tbx20 Tbx21 Tbx22 Tbx3 Tbx4 Tbx5 Tbx6 Tcf12 Tcf23 Tcf3 Tcf4 Tcf7 Tcf7l1 Tcf7l2 Tcp1 Tet1
Tfpt Tgm2 Thap7 Timeless Tipin Tle3 Tmpo Tnks1bp1 Tnp1 Tnp2 Tnrc18 Tonsl Top2b Tox4 Trim24 Trim28 Trim33 Trim66 Trnp1 Trp53 Trp63 Trp73 Trps1 Trrap Tspyl1
Tspyl2 Tspyl4 Tspyl5 Uba1 Ube2a Ube2b Ubr2 Ubr5 Uchl5 Uhrf1 Uhrf2 Upf1 Usf1 Usp22 Usp3 Uxt Vdr Vps72 Vrk1 Vrtn Wapl Wbp2 Wdr43 Wdr5 Wdr76
Wdr82 Xrcc1 Yeats2 Yeats4 Yy1 Yy2 Zbtb46 Zc3h8 Zeb2 Zfp143 Zfp385a Zfp42 Zfp512 Zfp512b Zfp523 Zfp57 Zfp618 Zfp800 Zfp827 Zfx Zmiz1 Zmiz2 Zmynd8 Znhit1 Zzz3

Gene set: GOCC_CHROMATIN
chromatin
Exact source: GO:0000785
